Organism: Schizosaccharomyces pombe
Source: PomBase single-locus phenotype annotations

Genes whose perturbation gives this phenotype (24):
- ctr4 (Cu(2+) transporter complex subunit Ctr4): ctr4delta (deletion, cell growth assay) PMID:10593913
- cuf1 (Cu-sensing transcription factor Cuf1): cuf1delta (deletion, cell growth assay) PMID:10593913
- gal1 (galactokinase Gal1): gal1delta (deletion, cell growth assay) PMID:42030144
- gal10 (UDP-glucose 4-epimerase/aldose 1-epimerase Gal10): gal10delta (deletion, cell growth assay) PMID:42030144
- gal7 (galactose-1-phosphate uridylyltransferase Gal7): gal7delta (deletion, cell growth assay) PMID:42030144
- grx2 (glutaredoxin Grx2): grx2delta (deletion, cell growth assay) PMID:20085751
- gsk3 (serine/threonine protein kinase Gsk3): gsk3delta (deletion, cell growth assay) PMID:8524294
- hmt2 (sulfide-quinone oxidoreductase): hmt2-E396K (amino_acid_mutation, Not assayed or wild type, cell growth assay) PMID:10224084
- idp1 (isocitrate dehydrogenase Idp1): idp1delta (deletion, cell growth assay) PMID:42024429
- mrz1 (ubiquitin-protein ligase E3): mrz1delta (deletion, cell growth assay) PMID:36088506
- mti3 (mitochondrial translation initiation factor): mti3delta (deletion, cell growth assay) PMID:31350787
- mts4 (proteasome regulatory particle base subunit RPN1): ptp1-1 (amino_acid_mutation, Not assayed or wild type, cell growth assay) PMID:41068765
- pet127 (RNA metabolism pathway protein Pet127): pet127delta (deletion, cell growth assay) PMID:17292401
- php4 (CCAAT-binding factor complex repressor Php4): php4delta (deletion, cell growth assay) PMID:38272226
- ppk9 (serine/threonine protein kinase Ppk9): ppk9delta (deletion, cell growth assay) PMID:22140232
- ppt1 (para-hydroxybenzoate--polyprenyltransferase Ppt1): ppt1delta (deletion, cell growth assay) PMID:42024429
- ptc4 (mitochondrial serine/threonine protein phosphatase PP2C catalytic subunit Ptc4): ptc4-R8A,R10A (amino_acid_mutation, Not assayed or wild type, cell growth assay) PMID:22139357; ptc4-R8A,R10A,R27A (amino_acid_mutation, Not assayed or wild type, cell growth assay) PMID:22139357; ptc4-R27A (amino_acid_mutation, Not assayed or wild type, cell growth assay) PMID:22139357
- ras1 (GTPase Ras1): ras1delta (deletion, cell growth assay) PMID:3002633
- sfp1 (transcription factor Sfp1): sfp1delta (deletion, cell growth assay) PMID:38051102
- sod2 (manganese superoxide dismutase): sod2-K25Q (amino_acid_mutation, Not assayed or wild type, cell growth assay) PMID:21295010; sod2-K25Q,K121Q,K126Q,K156Q,K175Q (amino_acid_mutation, Not assayed or wild type, cell growth assay) PMID:21295010; sod2-K25R,K121R,K126R,K156R,K175R (amino_acid_mutation, Not assayed or wild type, cell growth assay) PMID:21295010; 1 more
- SPOM_SPAC977.17 (MIP superfamily protein): aqp1delta (deletion, cell growth assay) PMID:15031652
- tgd1 (nucleotide-sugar 4,6-dehydratase): gal102delta (deletion, cell growth assay) PMID:42030144
- trx2 (thioredoxin Trx2): trx2-T2-CS (amino_acid_mutation, Not assayed or wild type, cell growth assay) PMID:18849471; trx2-T2-SS (amino_acid_mutation, Not assayed or wild type, cell growth assay) PMID:18849471
- uge1 (UDP-glucose 4-epimerase Uge1): uge1delta (deletion, cell growth assay) PMID:42030144

Phenotype: normal growth on glycerol carbon source
A vegetative cell population growth phenotype in which cells grow normally (i.e. indistinguishably from wild type) in a medium containing glycerol as the carbon source.
Identifier: FYPO:0001409
Synonyms: normal cell population growth on glycerol carbon source; normal vegetative cell population growth on glycerol carbon source
Parent terms: is a normal vegetative cell population growth
